# phosphatidylethanolamine N-methyltransferase activity

Organism: Sus scrofa
Source: Gene Ontology annotations
Aspect: molecular function
Evidence codes: IEA electronic annotation

Catalysis of the reaction: S-adenosyl-L-methionine + phosphatidylethanolamine = S-adenosyl-L-homocysteine + H+ + phosphatidyl-N-methylethanolamine.

Genes annotated directly (1):
- PEMT (phosphatidylethanolamine N-methyltransferase): enables, IEA

Identifier: GO:0004608
Parent terms: is a N-methyltransferase activity; is a S-adenosylmethionine-dependent methyltransferase activity
